Organism: Sus scrofa
Source: Gene Ontology annotations
Aspect: cellular component
Evidence codes: IEA electronic annotation

Genes annotated directly (1):
- MPC2: part of, IEA

GO term: mitochondrial pyruvate carrier complex
An inner mitochondrial protein carrier capable of transporting pyruvate into the mitochondrion.
Identifier: GO:7770001
Parent terms: is a inner mitochondrial membrane protein complex; is a transmembrane transporter complex
